Organism: Homo sapiens
Source: Probes & Drugs

Targets (9):
- CASP1 (caspase 1): biochemical pActivity 5.5
- ALDH1A1 (aldehyde dehydrogenase 1 family member A1): biochemical pActivity 5.95
- HSD17B10 (hydroxysteroid 17-beta dehydrogenase 10): biochemical pActivity 4.4
- IMPA1 (inositol monophosphatase 1): biochemical pActivity 4.55
- HPGD (15-hydroxyprostaglandin dehydrogenase): biochemical pActivity 5.3
- PTPN11 (protein tyrosine phosphatase non-receptor type 11): biochemical pActivity 5.15
- KDM4E (lysine demethylase 4E): biochemical pActivity 6.15
- RXFP1 (relaxin family peptide receptor 1): biochemical pActivity 4.4
- NPSR1 (neuropeptide S receptor 1): biochemical pActivity 4.6

Compound: PD231105
